# negative regulation of oligodendrocyte apoptotic process

Organism: Macaca mulatta
Source: Gene Ontology annotations
Aspect: biological process
Evidence codes: IEA electronic annotation; ISS sequence or structural similarity

Any process that stops, prevents or reduces the frequency, rate or extent of oligodendrocyte apoptotic process.

Genes annotated directly (1):
- GAS6 (growth arrest specific 6): involved in, IEA; ISS

Identifier: GO:1900142
Synonyms: down regulation of oligodendrocyte apoptotic process; down-regulation of oligodendrocyte apoptotic process; downregulation of oligodendrocyte apoptotic process
Parent terms: is a negative regulation of glial cell apoptotic process; is a regulation of oligodendrocyte apoptotic process
Regulates: negatively regulates oligodendrocyte apoptotic process
